# linoleic acid binding

Organism: Gallus gallus
Source: Gene Ontology annotations
Aspect: molecular function
Evidence codes: IDA direct assay

Binding to linoleic acid, the 18-carbon unsaturated fatty acid (9Z,12Z)-octadeca-9,12-dienoic acid.

Genes annotated directly (1):
- EXFABP (extracellular fatty acid-binding protein): enables, IDA PMID:12479589; IDA PMID:15455366; IDA PMID:8702740

Identifier: GO:0070539
Parent terms: is a long-chain fatty acid binding
